Organism: Mus musculus
Source: miEAA, miRBase Seed family mature

microRNAs (1):
mmu-miR-5108

microRNA set: UAGAGCA
